# snRNP binding

Organism: Canis lupus familiaris
Source: Gene Ontology annotations
Aspect: molecular function
Evidence codes: IBA biological aspect of ancestor; IEA electronic annotation

Binding to a small nuclear ribonucleoprotein particle.

Genes annotated directly (7):
- A0A8I3N8H4: enables, IBA; IEA
- A0A8I3NPH2: enables, IBA
- A0A8I3NQJ9: enables, IBA; IEA
- A0A8I3Q5I9: enables, IBA; IEA
- LOC100684393 (small nuclear ribonucleoprotein-associated proteins B and B'): enables, IEA
- PRPF31 (pre-mRNA processing factor 31): enables, IEA
- SNRPB (small nuclear ribonucleoprotein polypeptides B and B1): enables, IBA

Further genes annotated to more specific terms (3):
- RBM23 (RNA binding motif protein 23)
- RBM39 (RNA binding motif protein 39)
- STRAP (serine/threonine kinase receptor associated protein)

Identifier: GO:0070990
Parent terms: is a ribonucleoprotein complex binding
Child terms with annotated genes: U1 snRNP binding (2); U2 snRNP binding (1)
